Organism: Homo sapiens
Source: GTRD 20.06 (part 4 of 6)
Method: at least one ChIP-seq meta-cluster of the factor in the promoter, -1000 to +100 bp from the transcription start site

Bound genes, continued:
NARS2, TSG101, AC243965.2, LOC124904695, ZNF287, ZFP69, PDIK1L, HES6, KRT10, CALR3, AHR, ISG15, Z93241.1, SNORD49A, SLC39A6, BPNT1, TUB, AP2B1, MCM10, MORN1, MPHOSPH10, TXNDC5, GCATP1, GINS1, ENSG00000228265,
AL021707.5, CRYBG3, ZNF675, HDHD5-AS1, SLC19A2, IRGQ, TMEM14C, ARFGEF1-DT, GET3, SETX, IL17RC, ENSG00000204055, YIPF1, MAP3K10, PHC1, MATN1-AS1, TBC1D8, CKS1B, MAP1A, SARS2, RPS19BP1, CAPG, TRABD, TLNRD1, COXFA4L3,
TMEM150B, NLN, RAD50, NRP1, AGK-DT, SCN3B, IRS2, UBR3, ZNF25, SH3BGRL, AVPR1B, HID1, LINC00958, HEPH, SCAMP4, SWI5, ZNF449, NTRK3, PTK2B, ENSG00000253549, LANCL1, LHX1-DT, IL1RAP, RAPGEF2, TTC38,
USP31, PARD3B, MYO10, LAMP1, LOC124907725, TEPSIN, TRIM37, ABCG4, KCNC4-DT, CDCA4, TSPAN18, FAM76B, POLQ, TSEN34, ENSG00000260403, KIF11, MAP4K4, AC069185.1, AMOTL2, MPPE1, EIF3F, CALM3, C12orf42, AURKB, ST7-OT4,
THAP9-AS1, FUNDC1, DHX36, MIR3189, CFAP210, UFD1-AS1, ZSWIM8, ZNF708, HELLS, LUZP1, FAM193A, ZYG11A, FHAD1, RRP1, SEC61G, ZNF518A, RTF2, MRPL16, PITRM1, ARHGAP8, ENSG00000255136, SFI1, FOSL2, ENSG00000260806, HDHD2,
HNRNPUL2-BSCL2, ENSG00000270876, ENSG00000254762, PPP2R5B, ERP29, EPM2AIP1, COG2, TLK1, ENSG00000250432, AFG1L, SNORD101, MRPL36, COMMD3, PDE9A, PHF19, HEMK1, DPM1, CDS1, TRIM24, CDCA8, MRPL54, NMNAT3, AL445471.2, TMEM14A, ADAM19,
ENSG00000229582, AGTRAP, ZBTB21, PCOLCE-AS1, ZNF230, LOC124905594, MTG1, ZNF559, ADAMTS9-AS1, RBM15, C11orf58, ENSG00000271109, TST, TARS3, ATXN10, MIR1289-1, S1PR1, ERP44, MRPS18C, LLPH-DT, MAP2K7, LY6S-AS1, ZNF704, CBR3-AS1, C1QL2,
AL136307.1, SPAG9, ARL15, GRSF1, POLR2H, ELP3, CDC34, MTHFD2L, RMDN2, GIN1, ENSG00000245281, MAPK9, PMFBP1, DUSP12, SLC25A39, TMEM250, RABGAP1, MIR3180-5, DBNL, USP10, MAN1A1, INSYN2A, GPR12, CCDC178, TBX21,
ERCC6L, ENSG00000271949, EPHA5, LOC101927687, ENSG00000258539, RAB3GAP2, ASPHD1, MT1X, ENSG00000261437, MED13, DTNB, RN7SK, ADRA1A, HYCC2, ENSG00000187695, RPL12, PIGF, STMP1, NAGK, VPS26C, ZNF559-ZNF177, HOOK3, ENSG00000206549, EXOC3, XAB2,
ELAVL4, CHMP6, RNU6ATAC, ZNF582, CNIH1, LOC101929609, COPS6, ENSG00000235910, SEC62, ZSCAN30, EWSAT1, MIR1915, AC004803.1, WDR31, AKAP3, RNU6-239P, TUBA8, TMEM17, PNRC1, NRSN2-AS1, MICOS13, ENSG00000263020, UBA2, LRRC41, AC018653.3,
TRMT5, TP53RK, C1orf53, PIP4P2, PLPP7, GPX2, SPATA32, HIST2H2AA3, ETV4, SRSF1, APEX1, MIR574, AGTPBP1, FGF11, KIRREL2, IFT74, RPLP0P12, SLC2A8, SMG1P1, CS, ENSG00000273299, RBAK, LINC01990, PRDM5, ACOT2,
AP1G1, HOXB2, HYDIN, ENSG00000261427, THBS3-AS1, MTMR14, RNF170, KDR, DUSP3, RDH5, ENSG00000283332, ADGRG2, SUGP2, RBM19, ENSG00000244513, RNF4, SRSF9, MIR4470, CES3, NUP93-DT, AC125494.1, RNF227, DNAJC16, RPL32, GAPDH,
KRT80, FAM149B1, COL4A3, PPP4R1, AL662844.4, GCLC, PON2, PNPLA6, AC137630.3, ZNF599, CFD, SPRED2, PLD1, STX1A, ZBTB39, CEP162, IARS1, STYXL1, ENSG00000272057, GPR176, ETV6, ENSG00000228737, TGS1, EDRF1-DT, MIR4795,
NRIP3, ENSG00000257155, LINC01944, HEY2-AS1, ZBED11, RNU4-2, CFAP263, TMEM274P, ENSG00000257839, MUC13, RASL11B, SLC60A1, PTPN6, MTFR1L, BEGAIN, ARMC10, SNHG16, NOP10, R3HDM4, AL392172.1, ZNF484, ATP5F1E, UBE2G2, RBL2, CAPN12,
C12orf43, ZNF213-AS1, PSMA4, YWHAG, SCRN3, ENSG00000249149, ZNF451, CCNO-DT, PGS1, ABCB6, TM9SF2, CCS, THEMIS2, POLR3C, SNORD26, NCBP2AS2, LINC00472, PRDM10, ENSG00000233247, LDHB, CCDC88C, ENSG00000093100, LINC02614, ENSG00000196951, CFLAR-AS1,
AC005779.2, CDK16, ENSG00000249116, IQUB, DCUN1D3, VPS13B-DT, PFKL, PHOSPHO1, BHLHE41, PRKCZ, AC012313.7, ELOVL7, MEGF6, STMN1, U2AF1L4, EHBP1, ENSG00000214106, SOCS2-AS1, MAFK, H2AJ, LOC127814295, TMEM50A, SLC30A2, KPNA1, PCID2,
NTRK1, NDC80, SIRT7, LOC102723566, SGSH, MIER3, ENSG00000280571, AKAP8L, ENSG00000249406, CUTC, TRIM41, BCL3, ENSG00000223725, DENND5B, RAB31, ZFYVE21, CRTAP, SLC24A3, GYPE, HERC4, ST20-MTHFS, MTX1, ULBP2, MBNL2, LBX2,
SH3BP5, CCDC107, NOS2P4, AC004156.1, HDHD3, EPS8L2, RPS13P8, HOXA2, ABTB1, TMEM102, ACD, ZNF184, AC093459.1, ZSCAN10, ENSG00000200084, ZNF688, LINC02983, ZNF513, SOCS1, ZNF260, INPPL1, RAD18, C1QTNF12, ENSG00000216775, PRKAA2,
ZNF8-DT, AC087392.5, TMEM132E-DT, PDE3B, ZNF219, SNRPF, KPTN, ENSG00000271474, PPCDC, PSD2, ARID5A, AC015967.1, KRABD3, COL13A1, ZNF692, RAB27A, SNORA73A, RNH1, DISP3, SPOCK1, AGPS, RAD51, DIRAS2, EEIG2, LETM2,
LINC01145, AC090360.1, PHF8, MT-TL2, IQGAP2, KLHL14, AC108868.2, AL139193.1, SP1, BCL11B, CETN3, AP1S2, HS3ST1, RNU4ATAC, LRRC49, AC125807.2, DDX23, SLC26A11, GCN1, AC027449.1, MAPKBP1, VAMP4, S100A11, IFI30, AL031587.3,
TRIM2, TMEM203, R3HCC1L, ENSG00000242953, NOP56, AC073957.1, LATS2, ZFP37, ENSG00000283143, HCG9, SUCLA2, SUFU, MAP1S, IGSF8, ENSG00000273998, CCNYL2, ASIC3, PIGP, CPPED1, MIR5696, TOR3A, AP5Z1, KCNN1, CHP1, SNORA9,
CYP51A1-AS1, SYNE3-AS1, ENSG00000235079, GLO1, CFAP91, CYFIP2, BZW2, HISLA, BBX, GATAD2B, STEEP1, ENSG00000233806, HACD4, NKAP, LYNX1, AC040904.1, OIP5, LOC124903667, SEPTIN9, ASF1B, AUH, AC022007.1, MED24, LRRC8A, INTS3,
SDF4, CNIH3, RBFA, CEMIP, ENSG00000141858, PELATON, SLC38A4-AS1, ARHGAP17, TMEM158, HSF4, AURKAIP1, DNHD1, TRMT11, CRPPA, VEGFB, NEURL1B, ENSG00000267261, MDH1, INSYN1, ZNF354C, ZFP36, SULF2, PTPRM, DUSP26, PIP5KL1,
LOC101927993, HIPK3, SFPQ, IQGAP1, PAOX, MADCAM1, ENSG00000260608, SPCS3-AS1, DIPK1B, TRIR, ZNF497, MIR659, ENSG00000234816, OGFOD1, ATP6V0CP3, LOC122526780, TRCR1, ENSG00000232098, SRRM2, ENSG00000256196, DENND2A, ENSG00000257252, SF3B3, KDM1B, SAR1A,
MARK2, TRAP1, FBXL16, APOM, HIVEP3, ENSG00000246263, AL360012.1, ENSG00000267416, C12orf60, HBS1L, PAX5, AC010761.2, ENSG00000231154, ZNF860, PLCB4, ROCK2, DEAF1, SLC35B1, AC022467.1, TSR2, CLDN14-AS1, B3GALT6, INSIG2, HAGHL, SLC39A1,
ENSG00000244300, ENSG00000258465, IMPDH2, STIMATE, SLC5A3, GNPDA2, CLDN16, DUSP18, MED20, VEPH1, AC023509.3, CHKB-DT, RUFY1, NMRK1, ENSG00000245059, RALGPS1, LINC02674, EOGT, MLNR, FBXW2, ETV5, AL358933.1, AP5M1, DLGAP1-AS6, TRNAU1AP,
ENSG00000280087, UQCRFS1-DT, ENSG00000267166, ERLIN2, ENSG00000280852, GRAMD1C, ENSG00000276538, RINT1, ZNF573, APH1A, LRRC4, AC015912.3, YTHDF3, TRIM3, ENSG00000263809, WFIKKN2, PDCD5, CDKN2B, CD302, DDX59-AS1, UBE2F, GMCL1, RHOG, COL19A1, CITED1,
LOC107984643, CD300A, NUTM2A-AS1, AL133346.1, ZNF696, LEPROTL1, ENSG00000272801, ZNF8, DDB2, MEF2C-AS1, RNU5F-1, ENSG00000223745, MTCL2, HSDL1, SLC12A6, RPL7, TSC22D2, ZNF395, ENSG00000259404, NBR1, RAB18, CACNG5, SPRING1, CRYL1, STUB1,
PWP1, CCDC86, FAM174A-DT, TTLL7, B9D2, EYS, MYRFL, LRRC51, GGA2, NADK2, OVOS2P, TICRR, USP42, CPNE8, DTWD2, PIK3C3, ENSG00000260924, AQR, LOC105369167, ENSG00000261420, BRI3BP, RAC1, SMIM13, NELFA, MTRF1L,
VPS4B, KCNS1, IRF2BPL, RTEL1-TNFRSF6B, TEN1-CDK3, NDUFAF3, CMAS, SPTA1, OLFM1, RBBP9, DNAJB2, CYB561, ZNF529-AS1, SPSB1, SIL1, TTLL11, VPS53, ERH, PPP1R13B, ENSG00000226819, DOP1B, SMG7, CDKN1B, NUDT16, ITGB1,
ENSG00000228350, EFCAB7, ENSG00000231471, AL513211.1, BRSK1, DECR1, ENSG00000260411, PMPCA, CLASP2, DDX42, LTO1, GRB7, SNX14, MSH3, TRPC4AP, EIF6, POP1, ENSG00000225807, RAC2, VPS52, METTL17, DFFB, RLIG1, HEY1, PHF7,
PLXNA4, METTL8, ZNF57, BBC3, TXLNA, BACE1, SNAI1, ENSG00000271200, ZNF221, SLC25A11, HSD17B6, ENSG00000227755, PAX6, EIF2D, SPA17, EIF4E, ENSG00000267022, RNF145, MILIP, AL080276.2, ENSG00000237643, ADI1, AL354811.1, ENSG00000205534, IPO5,
PPP1R14B-AS1, RPL10, FGFR3, MRPS35, AC027801.1, ADA, NOL12, NHSL3, CACUL1, DLGAP3, TGFBRAP1, PIGK, IGFBP2, PSCA, KRT18, PRECSIT, LINC01431, ENSG00000145979, PDIA5, DIDO1, CCNB1IP1, AL022323.2, FDXACB1, FIS1, ZNF134,
TTYH2, CNPY4, SLC25A33, CRYBA2, LINC01664, ZBED6, NAGA, PRR4, ENSG00000164053, AC021491.3, SH2D7, RPS8, RHOBTB2, ARL5A, HYMAI, SSU72, TNPO3, MBOAT2, ENSG00000259984, ENSG00000276302, SPRED1, STXBP5, ENSG00000233644, STAG3L3, NIT1,
ZNF114, AL109811.4, SATB2, PLAGL2, KCNJ10, CTDSP1, SNHG11, GPR137C, EIF4A3, MAOA, C1orf52, SUPT3H, ENSG00000260093, RPP14, DCLK1, AC106028.2, LRRC74B, C15orf40, KAT6B, FGF14-AS2, ENSG00000281010, MASTL, MOB3A, PEDS1, TAF3,
NIPSNAP3A, AL161756.1, RPS18, ADAT2, HNRNPL, FKTN, CFAP418, ENSG00000225302, TMEM128, DCDC2B, AC051619.8, ENSG00000272556, ENSG00000283224, DTD2, CDC26, H2BC8, USP35, SUDS3, CFAP20, DIS3L2, AL645939.4, MINDY1, IGSF11, FANCD2OS, RBBP6,
RAB40B, SPRYD7, TRPC1, HIKESHI, SMC1A, RTN1, CAP2, ENSG00000278966, AC013726.1, ENSG00000225446, STN1, RRP36, ZMYM5, COMMD10, CDC16, GPKOW, IFT88, ENSG00000275372, ENSG00000256725, TOM1L2, PERP, ENSG00000230866, FRMD8, LINC02321, GPR180,
SMARCD2, GGH, MIR5588, SYNCRIP, MED18, ARID3B, RAB10, COPB2, AC005920.1, PIGQ, ANP32A, GLB1L, ENSG00000233723, SAR1B, GAREM1, CCDC127, TMPPE, SOAT1, SNX31, OLFM3, RASSF1, MIAT, TOMM5, GPM6B, ZNF248,
RFX5-AS1, STXBP6, SKIDA1, AL356441.1, UBE3D, ENSG00000249599, YY1, TMEM255A, EFNA4-EFNA3, ENSG00000243193, SUPT20H, FPGT, GREM1-AS1, ENSG00000247199, AC104187.1, RGS7, ENSG00000259347, CENPBD1P, ASF1A, NFAT5, AC091965.1, AKIRIN2, SHISAL2A, PPM1M, NINJ2-AS1,
GKAP1, LINC02471, DENND3, SNORA7A, TMTC2, LOC124901527, ENSG00000267629, EVA1C, RNF38, ANKRD44, TRIB1, GART, CUL4A, XRN2, RFTN1, ENSG00000226200, SCUBE1, ERICH6, ATXN2-AS, ITPR1, SAXO2, LRRC42, AFF4, TPI1P2, ZNF609,
ENSG00000214266, CCDC62, CHID1, C1orf220, FKBP8, NONO, TFIP11-DT, GSDME, ENSG00000271002, MIR4757, KBTBD8, COMMD9, RNU4-1, ARHGEF10, TSPEAR-AS1, CTNNAL1, SSX2IP, DHRS1, PDP2, AXIN2, LINC00881, CFAP206, EML4, FAM120AOS, MPI,
DNAI7, RNA5SP488, CASP7, PDCD10, AGAP2-AS1, ABCC3, PRKCI, ENSG00000225386, BCOR, ANGPT1, CHSY3, AC120024.1, STK25, FAM178B, CST3, DDX31, PHLDA3, EIF2B3, LMBR1L, MEIS2, PCSK1, KCNK3, PLCB3, FOXN4, IK,
PKN2, PTPRU, PCF11, RNU7-27P, STAG1-DT, SOX5, SLC52A1, PRSS16, LSM6, PXK, CAPS2, SEC24C, FBN2, NUSAP1, TSPYL2, DCAF16, WAPL-DT, POT1, RPH3A, VPS28, GYPB, ENSG00000263917, ANKRD7, PIK3AP1, CNOT6L,
SRA1, ZDHHC2, MAPRE3, ANKRD12, CECR3, RCSD1, NEUROG2-AS1, CDH5, HLA-B, MTMR4, UBTD2, OPN3, HLTF, HSD11B1-AS1, TIGD5, HIGD1A, CHRM1-AS1, ENSG00000226933, SELENOI, ZNF3, DDX1, LOC93429, ENSG00000264545, ACAT1, MTRFR,
GLI3, CSNK1D, SLC25A13, RGS8, COPS7B, TXLNG, NCOA2, LIPT1, CEBPZ, ENSG00000249421, ENSG00000231584, B4GALNT3, PHLPP2, ENSG00000258653, ZNF540, METTL3, MCL1, AGAP2, UTP23, CLEC2D, UGGT2, LTBP2, ENSG00000228323, AL672277.1, LINC02739,
ACP2, EDIL3-DT, TSLIG1, ENSG00000279799, AC007601.2, NAMPT-AS1, DGUOK, ENSG00000275772, ENSG00000148362, TPPP, AC022364.1, TRERF1, ADAMTSL1, ENSG00000230658, MIR6508, MOGAT1, PEX1, ECE1, CASP3, UNC13D, ENSG00000229498, PRKAR1B, PI16, SMS, PLA2G12B,
RNF167, C8G, GLYR1, CHCHD10, NXNL2, ERBIN, TAPT1-AS1, CHIC2, AP006287.2, ZNF211, SRRM1, ENSG00000225216, ZNF200, SEC24B-AS1, GALNT7-DT, RPL37A-DT, LOC100996437, EXOG, SIGLECL1, PPARA, INSIG1, APH1B, EDIL3, CTPS2, PXN,
LOC107984948, ERAP1, POLR3GL, IFT57, PLLP, SLC5A6, ENSG00000269546, ENSG00000141979, AC104777.1, HOMER1, DCAF4, AC121338.2, UBE2D4, ZDHHC13, COPS9, RNASEH2B, LRRC36, CHN1, TMEM123, REEP3, AP003068.1, KANSL1L, MISFA, SESN1, FTCDNL1,
AC015813.4, SSPN, SNHG15, ENSG00000283234, WNT3A, WAPL, ANKMY2, MIR4449, RNU6-2, DYNC2LI1, SMPD2, KIF3C, CCDC83, EGFLAM-AS4, CCSER2, ZNF561-AS1, ASCC2, PTPRD, LOC124905119, ZNF526, ZNF43, MBP, RPAP1, MIR124-1HG, GARRE1,
SAMD3, KIF18B, HRH1, ABR, GPX1, WDR55, APOL2, ZBTB11-AS1, HNRNPU, ENSG00000250238, ENSG00000230104, ENSG00000236549, MAGI2, ENSG00000268173, MT-ND4, ZNF606, DENND10, ZDHHC12, GRK4, HEXA, ENSG00000251396, AC010333.3, HINT2, PSMG2, ENSG00000152926,
WDR41, ADAMTSL3, RNVU1-4, ITGB5, ZSCAN25, KPNB1-DT, RC3H2, CLTCL1, AL121761.1, NSUN5, IFT140, C17orf58, ZNF337-AS1, SF1, ZBED5, SPECC1L-ADORA2A, LINC02762, RWDD1, C17orf113, ENSG00000198948, NOL4, RNASE4, ADCY9, AC004449.1, NUP88,
RABL6, PNPT1, ENSG00000229666, CASKIN2, WDR19, ENSG00000246877, RPP38, ENSG00000280367, CNOT12, PHB2, TRMT2A, TMEM151A, IQGAP3, JCAD, ENSG00000251279, PIGT, ENSG00000243491, HDGFL2, PRR14L, ABCB4, FKBP4, Z98752.4, SEC23A-AS1, DIAPH1, MIR7-3,
RGMB, FRA10AC1, PTPMT1, PHRF1, DHCR7-DT, FAM21EP, POLR2G, LINC02521, REN, THUMPD3, RNPEPL1, NUDT16L1, MTFMT, LINC00471, MEX3C, CDCA5, UIMC1, BABAM2, STPG1, ENSG00000228432, SPRY4, JAK2, PIGN, SEPTIN11, HOXA10-AS,
PLA2G6, ENSG00000278217, RNVU1-6, CAB39L, GNAQ, RAB43, ENSG00000215154, ENSG00000267750, SLC25A16, TRIP13, NME6, NOAZFP, TSPAN5, GXYLT1, MCAT, ENSG00000213189, ATP6V0E1, ZNF620, TMEM132E, SCN1B, SLC19A1, LOC101927143, AL138831.2, MT-CO1, UNC13B,
SIK2, UTS2B, SLC68A1, PDS5A, GFY, AAAS, SV2A, KLHL5, SUSD4, ENSG00000249085, CLMN, ENSG00000185168, TRIQK, CDK17, CDC14A, DCLK3, LAMTOR5-AS1, DDX39B, H2AZ1, PEX14, TINCR, WDR1, SNX13, AC137932.3, CALD1,
CYB561D2, ARRB2, AGAP1, AC131254.2, SUZ12, ENSG00000234695, NAB2, PPIL6, RNF32, TTC3, ENSG00000224302, MPV17, BRME1, DYNLT4, ALG5, MTNAP1, CAPN1-AS1, TCAIM, ETFA, IL17RB, UQCC1, HSPA1B, ANKHD1-EIF4EBP3, KAT14, ENSG00000229539,
GTPBP2, AC020765.2, AC134312.1, PAFAH1B1, ZHX3, NCAPD2, C2CD2, CACNB3, ENSG00000197943, CEP76, TSPAN7, SUGT1P4-STRA6LP-CCDC180, FNDC4, DCTN5, MANBA, MFAP4, TMEM267, AL683887.1, KLF6, POLR3D, RFX1, TAF1A-AS1, ENSG00000251161, STRAP, KANK3,
ENSG00000268870, HOXC-AS1, RAD51D, LINC01260, RBPJ, SYT14, FASTKD3, ENSG00000230312, IGDCC4, SYNGR2, AL359258.2, THAP6, ZBTB43, AC010997.2, NIPAL1, H1-3, STX3, AL691403.2, RIMOC1, FBXL2, TAF1D, CKAP2, KCNJ11, GRHL2-DT, SLC25A44,
SMC6, GGT5, LINC02987, ZNF384, INTS6, ZSCAN22, ENSG00000226056, DIXDC1, APBB1, KANSL2, LARGE1-AS1, POLR3E, ILKAP, ALDH3A2, IL4R, RPN2, ATXN7L3, RBM34, MXD3, ITGAV, NTHL1, ITM2C, SUV39H2, SPACA3, CMC4,
DDX25, ZIK1, ENSG00000233975, SLC44A1, EID3, GEMIN4, LINC02175, ZEB2-AS1, GOLGA7B-DT, ZNF346, TAF1B, DYNLRB1, ZNF625, COA4, UFSP1, HCCS, PRPSAP2, STT3B, AC106739.1, GARIN5A, RN7SL473P, TM2D1, ENSG00000229291, CPAP, RCOR1,
RNU5A-7P, GNA11, NR6A1, TTBK1, OXCT1, VEGFA, POLM, MFNG, CIAO3, TKFC, EHHADH, TMBIM6, TMEM106B, SEMA3E, PXDN, RNF138, USH1C, PUM3, PPP2R5C, TCEAL2, GHDC, ENSG00000273189, TAMALIN, ENSG00000270299, KCNQ5,
LINC01132, DPYSL3, RPS19, NSD3, MYO7A, SP5, ENSG00000272662, C10orf67, ZNF805, METTL4, PMVK, FECH, C2CD3, TTPAL, SVBP, AL162231.2, RSU1, FAABTP, ARX, IFNAR2, TMEM163, CACYBP, TMCO1, MBL1P, ZNF575,
C21orf91, BNIP2, ENSG00000263884, EIF5A, EIF4A2, SYNC, NECAP1, TRABD2B, SECISBP2L, ZNF214, GPN1, AL590714.1, TAOK1, SUGT1P3, TERC, BCL2L1, CFAP99, GSTCD, PSME2, AL391069.3, UBA5, CCNY, AC026803.1, AL353732.1, PPP2R2C,
TJAP1, C11orf96, ENSG00000258957, LINC02504, AC099524.1, COQ7, PARP6, LIMD1, AC079414.3, REEP2, HAUS2, RPS6KA5, CLEC2L, ITFG2, CACHD1, NAP1L1, ZNF19, SACK1B, GPR157, LAMA3, PURB, PTBP3, AC010913.1, C7orf25, GFRA1,
CYP2R1, HSPA12A-AS1, TDRD5, HCN3, TUBA1B, MASCRNA, SNORA73B, MEIS1, NOM1, AC008060.4, WDR11, TNNI3, MOSMO, HYI-AS1, SORT1, CREBRF, DOCK8, PTGER3, CCBE1, PHYH, ENC1, LURAP1, MT-TN, MMP25, DNAI4,
STX10, FRMD3, RCAN1, MIR200CHG, GNPTG, MRPL18, CYTIP, RNF10, MT-TP, CORO1A, RETSAT, LOC115308161, KHDRBS1, SLC25A29, FFAR2, BNIP1, C12orf57, URM1, EVA1B, ENSG00000264070, THAP2, LOC100287808, PCNX2, C6orf47, HACE1,
TGFBR3L, CTSC, ERMP1, WIF1, RNF175, ENSG00000235994, RNU5A-1, SRI, CCN1, HSP90B1, PRR16, NAB1, COG4, ENSG00000224157, H2AC14, ZNF432, B3GNT5, ENSG00000261439, MZT2B, LINC02029, ANAPC10, CTC1, C22orf23, ENSG00000223734, CIRSR,
ENSG00000206417, CFAP95, BATF3, ITGA2B, ENSG00000266473, PSENEN, ARHGAP21, RASGRP3, AARS2, LRRC38, ENTPD1-AS1, ZNF747, RPTOR, LPXN, LYPLA1, SGSM1, TFAM, E2F6, COL27A1, ENSG00000269514, DEPDC5, POU2F3, PPP1R8, RBBP4, SERPING1,
BSX, CGB2, CCNJ, ENSG00000234494, RING1, FKBP10, MKNK2, ENSG00000215878, NT5C, DNM1P46, SEZ6L, ADGRA1, PCDH9, PPP1R3F, RPS11, SSH1, IRF2BP2, SCYL3, GPR85, OS9, MMS19, ENSG00000278683, TRAPPC3, ALKBH3-AS1, TPX2,
DNAJC18, CD46P1, TUSC3, PLEKHM1, SYVN1, ENSG00000220734, ACOT1, CHCT1, IDH1, PYCARD, HTATSF1, CLMP, INPP5A, PPP4R3A, AC003102.1, NDUFA6-DT, TEDC2-AS1, LEF1, HERC6, NIPA1, GRID2IP, RBBP5, WDR47, RECQL5, CAPN14,
GDF9, DDX41, PXN-AS1, EFL1, RTRAF, ENSG00000238287, KLF2, CEP112, PEX3, SATB1, FRG1BP, ENSG00000165121, RMC1, AC026202.2, AC006483.2, REXO4, TBC1D10A, CASK, ACAP3, LOC283683, NDUFAF4, ATP6V0D1, ZBTB26, WASF2, POLRMT,
NCK1-DT, AL627171.1, MAP3K7CL, DNAJB4, IGF1R, AKIRIN1, SH3BP5L, FBXO25, ENSG00000144785, YTHDF1, SCLT1, FBXO44, GRHPR, LINC02981, CARS2, CXCL12, ENSG00000226853, UICLM, MRPL17, KBTBD4, MIR6089, DHRS2, DAAM2, MAP3K15, ZNF416,
ILF2, GOLM2, LINC01029, SH3BP2, RND3, ZNF717, APBA1, STRIP2, SET, PSMC5, WDR90, ENSG00000278050, ZP3, ENSG00000182621, AL158055.1, LOC105369329, SGTB, PKDCC, C22orf39, RPF2, USP12, CIRBP, ARMCX3, HOOK2, SMTN,
SCG2, PABPC1L, RNVU1-26, AC135178.4, GGA3, MTHFS, PGBD5, HMGA1, CINP, ARL13B, PPFIA4, TDP2, SERTM1, ENSG00000254871, LINC01126, RAB3IP-DT, POLR1G, MED6, SLC25A20, CDAN1, CARMIL2, PRKAR1A, CD248, NDUFV2, NSMCE2,
TP53I13, SNED1, GPRASP2, RHEBL1, H2BC20P, DENND1C, GPRASP1, GTF2IRD1P1, CCAR2, TBC1D16, ATRN, ATG101, ENO4, H2BC10, PSMC4, RASAL2, ZNF699, CACNA2D4, ERICH6-AS1, MIR96, SNAPC3, ELOA-AS1, COA6, CDK1, PSMB4,
HAUS5, AP005264.1, SLC38A8, MSC-AS1, GBA1LP, FAAP24, TMX2-CTNND1, TSPAN14, AP002433.1, BDP1, EP300-AS1, PAIP2, STK32C, CFAP68, DUSP4, NLGN1, GPRASP3, MGC16275, LOC101929073, RPS7, GORASP1, HAGLR, SEL1L, SNHG26, MLLT1,
ANKRD11, MPZL1, KCNH1, ARMC9, SPMAP2L, KIAA0319, SEC24D, PRRT3-AS1, NMRAL1, PDCD6IPP2, ABL1, ANKRD49, DBN1, SEMA3C, FHOD3, CDC45, YPEL3, KHDC4, CLDN9, AIMP1, TAP2, IGLVIV-53, ZNF367, BCLAF1, TM9SF4,
CACNA1I, MIR4656, SPESP1, ENSG00000259475, ENSG00000260443, ACO2, NCR3LG1, UBN1, AC053503.5, GALNT16, SRC, SEZ6, SSC4D, TPSG1, APTR, SVOP, ENAH, TANC1, ENSG00000224467, ATAD3A, LOX, SIRT2, CDK7, TMEM14B-DT, ZNF329,
CROT, LCOR, MYLK, ENSG00000228037, NR3C1, TLK2, ENSG00000277511, SOX6, KCNH6, ZNF500, FN3K, JPH3, KGD4, FLAD1, SHQ1, RGL2, EXOSC3, DLG2, ECH1, FABP3, MCM5, ENSG00000226314, MYO6, SPAG16, ARHGEF28,
ARMCX5-GPRASP2, ENSG00000259943, ENSG00000281808, KIF14, TMEM53, ENSG00000267751, MCOLN1, ENSG00000253618, NETO2, CAPRIN1, DENND6A-DT, ZNF460-AS1, GXYLT2, EDN3, NAV3, IFT25, DDIT3, ENSG00000223546, GTSE1, ZNF225-AS1, KDM4D, CNOT10, NLGN2, MRPS11, PLK3,
ENSG00000213409, ENSG00000280607, DDX11, ENSG00000223804, ALKBH6, SDC1, ZNF527, SNORD22, YWHAZ, ZNF879, NUDCD1, RNU6-7, FENDRR, VOPP1, FRMD3-AS1, SEC11A, TMOD2, IRAK2, LINC03015, HMGB3P22, IWS1, MED12L, SPAG1, TEX56P, ENSG00000269749,
POLG-DT, CWC22, AC026770.1, AL158835.2, PELI3, GMDS-DT, ATP2C1, RET, USP30, AC022154.1, TPRN, ELOVL2, PPP1R12B, ARL8B, RNU6-851P, DLG1-AS1, GADD45A, WIPF3, GAN, SERP2, P4HA1, GADD45G, CCDC102A, ZNF658, LMO7-AS1,
TMEM263-DT, KAT7, LTBR, KLHDC4, WNT11, ENSG00000258384, MYB, ENSG00000274717, USP3, SULT2B1, DDX49, ARF3, POLR3A, CT75, AC009163.6, SMG7-AS1, OSER1, CGRRF1, ENSG00000280916, PITPNA, EXOC6B, TUBGCP3, CAMK2B, PFKFB2, MIR4420,
ARRDC4, KLHL20, GSK3B, ZDHHC23, ENSG00000115239, MT-ATP8, IGFBP4, SYAP1, YIPF3, GSAP, SNX8, PLOD3, KLHDC8A, MOCS3, DNASE1L1, SEC61A1, ZNF274, UACA, NAA10, CSTB, ENSG00000223920, AL161772.1, AL355490.2, SLC27A3, CSTF2,
RALGAPA2, RNF123, SRP19, ENSG00000257599, VPS54, LIFR-AS1, ENSG00000248121, CDK2AP1, ENSG00000229658, NTAQ1, SLC22A23, NFKBIB, LOC124904039, GTF2H4, FBRSL1, PABIR3, NDUFC1, APOBEC3D, KIAA2013, DYM, TSTD2, SAT1, POLD4, RNU6-1, ENSG00000265008,
TSC22D1-AS1, Z95114.4, ENSG00000250770, NFRKB, PCNP, GPATCH3, SMURF2, ANKRD36C, RRP9, LRRC8D, CUEDC1, AC009102.1, FAM117B, APOBEC3B, NEUROD1, CSNK1G2, ARHGEF26-AS1, FOXP4-AS1, CPSF2, ZNF433-AS1, TCFL5, HMGCL, CLDN6, UBAP2L, NPC2,
AL117379.1, SYP, MIR4488, RAPGEF4-AS1, ADSL, CHCHD1, AC018521.3, PCYT2, TRA2B, SEC22A, RASSF5, HYKK, HSPA1L, ESPL1, PHLDA1, CCDC38, MIR4462, AFDN, SIX1, C1QTNF6, TMEM120B, PTCH1, ADPRS, MYL11, AC092127.1,
KATNIP, SNX25, IKBKG, TZMP1, BLVRA, PITX1-AS1, GTF2E2, POP7, LOC100507250, DSTYK, DVL1, ALKAL1, SART1, HPRT1, ZBTB34, ATP5PF, AC011815.1, PLCXD2, ENSG00000225407, TSLP, STARD13, KIF1B, SLC47A1P1, MMADHC, ZMAT5,
RNU5A-8P, ENSG00000254483, ENHO, DDX19A, ZNF770, MYO18A, PPP2CB, SVIP, FBXL18, FDXR, S1PR2, PAICS, CHST6, SYT1, ASPHD2, ZNF772, SLC30A3, ZNF252P, UPF2, MCM8, VPS50, C3orf52, DAAM1, PODXL, RAB7A,
CRYBG2, SERPIND1, ARK2C, PCK2, CYC1, KHDC1, AC012306.2, RPS2P32, ENSG00000269961, ENSG00000235354, AC012485.1, USP15, GBA2, CAPZA1, ANKRD50, PAX3, ZNF550, BMP4, TFAP4, LAMB2, PSMD3, LARP7P1, SNUPN, CCSER1, POM121,
AMFR, COX17, ENSG00000273179, AC026191.1, CEP70, ELOVL4, MTSS2, ENSG00000231188, PEX12, ZNF143, ENSG00000279865, MAPDA, ST7L, HAP1, RANBP1, ADSS2, ENSG00000235944, AC093904.1, WSB2, TCEAL1, MCM3AP-AS1, PYURF, SPMAP2, FKTN-AS1, OVCA2,
AP4B1, VPS9D1-AS1, ZNF778-DT, LINC02772, EGLN2, TERF1, MKRN1, SLC25A36, PSMG4, PLAAT1, TMEM170A, CCDC51, AC073343.2, AC114271.1, ATG4C, YIPF5, RASAL3, PDK2, SH3GL1, ENSG00000278144, MRPL3, MYH7B, DENND4A, TMC7, CACTIN,
AL138767.1, RBFOX3, METRN, STK26, PTOV1-AS1, TOPBP1, FUCA1, ATP1B3, POU3F3, KDELR2, AC074286.1, LOC101926907, ENSG00000258655, AC024267.6, RPS9, ARMC6, SAMHD1, TOMM20, EBAG9, CHROMR, CALB1, ANKRD13B, ENOX1, GLUD1P3, DYNLL2-DT,
ENSG00000234509, FADS3, NXPH1, MFSD12, VDAC2, MARS2, CBARP, KDM6A, AP1B1, OSGIN2, JRKL, ABHD11, ELMOD3, CFAP298, LSM11, SPTLC1, ENSG00000163602, ENSG00000266904, STT3A-AS1, CCNB1, TEX30, ELOB, EFCAB14, FBXW7, SLC35D1,
AC067750.1, TOMM6, PCDH10-DT, LRRC4B, NCOA4, PHLDB1, HSBP1, PPM1B, AC079313.2, GNMT, UQCC6, PPP1R3E, NFATC1, MRPL4, ENSG00000223799, SPPL3, MRFAP1, ENSG00000260976, RNF144B, AL022157.1, LOC100507053, ADRA2C, SEPTIN6, TAFA4, AC002470.1,
UNC5A, ZBTB16, AL513477.2, AL353708.1, CGN, MRPL52, WNT5A, TM6SF2, LOC105371574, CYKILR, NPM3, SH2D6, NIFK-AS1, ZC2HC1A, ZNF852, ENSG00000255198, NLRP1, AKAP5, ENSG00000260735, RELT, MAHAC, RNFT2, ZNF182, LAMTOR2, METTL21A,
EHMT2, SCAMP1, PPP1R16A, WIPI1, SPDYA, RAB33B, SFTA2, BLTP1, TERF2, L3HYPDH, GNAO1, GABRB3, ENSG00000262633, MRM2, ATP5PO, ENSG00000225126, GALM, ENSG00000276116, GPM6A, TRMT61B, DCAF11, PSD3, ATP2B2, ENSG00000236200, IRF3,
ENSG00000255835, RIDA, PUM1, CAMLG, SMC3, GATA3, HOXC10, CRISPLD1, SDF2, AC009570.1, NOD1, MICAL3, HSP90AA1, TENM4, CNTNAP5-DT, CZIB-DT, ENSG00000230084, RPL4, SCARB2, EIF1AD, ENSG00000272762, AXIN1, HBP1, ENSG00000236008, ZSWIM4,
TTC28-AS1, JAM3, ENSG00000274269, ENSG00000256343, ENSG00000242686, DNASE2, MBTD1, SLC9A1, STK10, DDOST, NDUFB7, MAPT-IT1, RPS6, FTSJ3, ENSG00000272916, PTBP1, OCRL, AL358472.4, RSPO3, SKP1, FAM171B, ZNF671, SLC9B2, ENSG00000244560, NMB,
ANP32B, AMDHD1, RSF1, VRTN, TUBB4B, YEATS4, CREM, ENSG00000231566, ALDH1L1, ERCC3, ENSG00000254635, MYDGF, ATP5MK, AC126175.2, PROKR1, ENSG00000278993, HECTD1, PRR12, DPH5, ENSG00000230914, AL121578.3, CARHSP1-DT, HIVEP2, HSPA4L, SNORD45A,
TTC33, NEK9, POLR1HASP, ZNF382, LINC02613, MIS18BP1, FRRS1L, PCLAF, SBNO1, CHST8, MESD, TALDO1, SPINT2, JTB, TIAM2, FOSB, SAMM50, H3C13, NUDT6, PRPF39-DT, ST18, ENSG00000267432, LINC01671, DUS4L, GLRX5,
MIR449C, FGF2, STK36, PTGR2, ORC6, DLL4, PPWD1, VASH1, AC242426.2, MKRN2, SEC14L1, ENSG00000133961, PTGES3L-AARSD1, C9orf163, VRK2, KIRREL3-AS3, LIMCH1, MIR4492, ZNF32, FILIP1L, NPLOC4, MINPP1, DCAF15, RNF11, TRAPPC10,
ECD, ITGAE, ZNF143-AS1, TOR1AIP1, MEN1, ZFAND1, ENSG00000233203, CDK5RAP3, AC124276.1, FGF14, SLC10A3, SLC9D1, ENSG00000258569, PDPR2P, RNU6-884P, RNF19B, LOC105376588, UBALD2, ACADM, TLN2, ENSG00000228933, ERFE, DERL2, NUP107, STARD5,
TLCD3A, METTL9, GANAB, UNKL-AS1, PLPP5, CBFB, FIRRE, NOVA2, CA12, LTA4H, RPRD2, SNX10, H2BC6, PLD3, ENSG00000258568, ENSG00000277599, MYCL-AS1, IFT80, CERCAM, ZNF322, FOXM1, PBRM1, DUSP16, WIPI2, TESK1

Factor: AFF1 (ALF transcription elongation factor 1)
